GO term: 15-cis-phytoene synthase activity
Species: Arabidopsis thaliana
Database: Gene Ontology annotations
Description: Catalysis of the reaction: 2 geranylgeranyl diphosphate = 15-cis-phytoene + 2 diphosphate.
Identifier: GO:0046905
Synonyms: geranylgeranyl-diphosphate geranylgeranyltransferase activity; geranylgeranyl-diphosphate:geranylgeranyl-diphosphate geranylgeranyltransferase (15-cis-phytoene-forming) activity; phytoene synthase activity; prephytoene-diphosphate synthase activity; PSase activity
Parent terms: is a prenyltransferase activity
Aspect: molecular function
Evidence codes: IBA biological aspect of ancestor; IDA direct assay; IEA electronic annotation; TAS traceable author statement

Genes annotated directly (1):
- PSY (PHYTOENE SYNTHASE): enables, TAS PMID:12805607; IDA PMID:25675505; IEA; IBA
